BATF (basic leucine zipper ATF-like transcription factor) (part 1 of 4)
Homo sapiens, GTRD 20.06

Method: at least one ChIP-seq meta-cluster of the factor in the promoter, -1000 to +100 bp from the transcription start site

Bound genes (9628):
FTCDNL1, CYREN, VTRNA2-1, AL451137.2, ENSG00000259669, ST7L, ENSG00000256825, AL662884.1, FRYL, ZKSCAN3, CEP70, PTBP1, HERC3, CELA2A, TUBA4A, SCO1, KIF14, ACTR3B, RGS9, ABHD3, DANCR, TRMT44, HPRT1, SHC1, SLC35A4,
ENSG00000111850, ZMIZ1, ENSG00000247199, LINC00466, CCL15, ENSG00000228248, ENSG00000244668, AC009570.1, TATDN1P1, MCOLN3, SDHC, GEMIN4, LINC02352, ENSG00000271443, MAGEB2, NOP9, RNU6-1014P, DMWD, AL121672.1, TECPR2, ENSG00000269181, EXT1, TBCEL, PTPN23, ENSG00000223910,
CLPTM1, HDAC4-AS1, INAVA, UBE2L6, NSUN5, SLC20A2, DRC11L, NUP98, CGN, C1orf220, APOBR, CFAP410, GGA3, NKRF, MARK4, RPL9, FAM76A, ATPAF2, ITGAE, KIF26B, LOC105375743, LINC02777, EIF1AD, ENSG00000180385, HCRTR1,
HARBI1, SPATA17, DGCR6L, ENSG00000279591, HSPH1, ALAD, PCMT1, ENSG00000215790, KCNT1, MIR4458HG, ENSG00000266904, PLEKHH1, PMFBP1, BDP1, GARS1, AP004609.3, TACC1, SGF29, MIR4799, NUP85, BFSP2-AS1, SORBS2-AS1, AL354949.1, HNRNPH1, PDCL3,
TAS2R30, MS4A6E, ENSG00000256407, RTN4, TXNDC12, FEM1A, NAA35, RPP14, AC073389.1, METTL3, PITRM1, ANKS6, SLC35H1, ACKR3, LRIG1, PHF21A, SLC30A5, TRPV2, MARCHF8, NPM1, NEK6, ILF2, CSTF2T, DDX49, LPCAT3,
ENSG00000254871, LTN1, TBCA, MAPK10, RAB29, AC093010.3, PON3, CTR9, ENSG00000267591, CRK, AFF3, LOC124904522, DTX4, RNU7-27P, DNAJC2, LOC124904695, RRAGB, NEK4, IL5, GGH, ARMC5, MCTP1, MGLL, AC027644.3, DYNC1LI2,
KIF27, ASPH, TEDC1, CCNI, NUDT9, ENSG00000283619, KLHL22, IGFBP3, VCF2, FUS, LOC101928893, AC009127.1, INTS6, ENSG00000268742, PHAX, TGM7, SLC4A8-AS1, RNU1-119P, AC093865.1, EOGT, EXD3, RBP1, BNIP1, ENSG00000255198, ZNF84-DT,
MON2, PRSS35, USP2-AS1, ABR, RPL26L1, AC254633.1, TNFAIP1, CHST7, SAT1, AC020910.5, NMT1, DOCK8, REX1BD, ENSG00000271380, USP7, ZNF625, HNRNPL, AL136146.2, AL139099.1, KBTBD11-OT1, ABL1, CAV2, SUPT5H, RBM4, SPRED1,
IFT70A, FGF14-AS2, DNASE1L3, PAWR, OGFRL1, FSD1L, SLC19A2, MAP3K6, ADISSP, ENSG00000280607, WDR12, JDP2, ABHD17B, ARHGAP31-AS1, CRHR1, TTC12, ENSG00000268870, LINC02090, C1orf105, PKN3, DENND2B, LOC100130357, ARMH3, LINS1, HOXC10,
PARP16, RPL8, RASAL2, RPL14, AC104123.1, AAMDC, VPS51P1, ENSG00000206828, SPESP1, ENSG00000275372, PARP10, KRTAP5-AS1, UBASH3B, EML4, YWHAE, RN7SL784P, AP3B1, BICRAL, RPL5, ENSG00000283233, SLC1A1, ENSG00000219487, KLLN, MRPL3, CCT5,
DCAF16, TPI1, CDKN2AIP, AGTPBP1, DUSP12, GCSAM, SDCBP2, AL118558.3, ENSG00000198106, TMEM272, LOC124900192, EIF1AXP2, NEK7, FARP2, ZNF527, MXI1, TENT4B, RNPEPL1, SFSWAP, HAX1, ENSG00000232963, RANBP2, MIR5093, FKBP10, ENSG00000228589,
AC243585.2, ENSG00000203546, AC009522.1, LHFPL2, RAB5A, ENSG00000237879, ZNF839, AGBL5-AS1, ENSG00000279422, OXTR, C5orf47, ENSG00000262691, STX12, RTL3, LINC02901, RAD54L, C21orf91, BANP, HCFC1, MAP4K3-DT, AKT1S1, ARPC3, TRIR, OIP5, RPL7P44,
DLST, STT3A, LRPAP1, AC024475.1, CFB, ENSG00000140650, AP000821.1, CFHR3, SH3GL1, ENSG00000279114, MCCC2, ALPK2, COG5, ENSG00000272693, ATP6V0A1, NUSAP1, FXN, MNAT1, SOS1, TEX22, CAMK2B, LRRC23, RIOK2, YTHDC2, AKAP13,
ENSG00000230310, EXOSC3, IDH1-AS1, RNASE11, VLDLR-AS1, CIRBP, VWA8, ANAPC5, CDC42SE2, SNORD54, ENSG00000228933, FXYD7, ENSG00000267475, FAM193A, TMEM121, ENSG00000240132, PLGRKT, CSF3R, ARPC4, GAA, LINC00374, LUCAT1, SDE2, CTSZ, CEBPG,
COA5, DYNC1LI2-DT, NUP107, ENSG00000257433, SEC24A, ENSG00000260328, XIRP1, PIGL, MYEOV, CCDC69, SF3B5, COPS3, EEF1AKMT2, ZNF25, DOK1, AC127002.2, LINC00968, TMEM167B, ENSG00000225885, GPR171, TRAPPC9, ERMARD, CCR4, IL40, AL590133.1,
CNTN2, KLK2, SUB1, FABP9, VCP, ENSG00000281808, GALNT5, GAS7, ZNF581, MAOA, STUM, DRAM2, DFFB, LOC124901582, ARIH1, AGBL5, KTN1, RFX5, ZNF3, RNF123, TMEM271, FRRS1, ENSG00000280426, CEP135, PPP1R10,
LARP7, TRMT10B, H2BC5, ZNF397, ENSG00000267059, KLHL27, SCGB1C2, RNU6-859P, TFF1, PCDH9, H2BC17, AC021016.3, U2AF1L4, H2BC18, ENSG00000226942, F5, ENSG00000272916, PLEKHG2, CAMLG, IFI35, AC120498.9, ZNF487, SLC22A23, PRDM8, SEPHS1,
TRIM34, KIZ, SACK1E, TMEM106C, CMTM7, ENSG00000255326, ECI1, ENSG00000152926, FUT3, SMCHD1, TPM4, RBIS, AP000786.1, CFAP58, PARK7, COPS9, AL137078.2, CREG1, RNF38, UBXN2A, PSMA6, WDR1, ENSG00000213297, CTDNEP1, LOC101928796,
ENSG00000229016, ENSG00000260031, ENSG00000204528, SNORD104, SLC15A3, IFI16, ENSG00000249679, RPL23AP77, MED23, AC126773.6, HTR1A, C10orf88, CBY1, SREBF1, SNORD1A, C16orf54, EPRS1, ZNF510, RPL27A, C19orf12, AC092953.2, AC007106.1, C5, CIB2, DHX33,
AC036214.2, CCNB3, ENSG00000257830, LGI4, S100A5, RP9, PCLAF, DISC1, RN7SKP209, PDE4D, RTN4RL2, ENSG00000253669, PARP2, SCARNA13, PSMG3-AS1, DPY19L3, RPL18A, CXXC1, SPATA41, ZNF799, ARNT2, AL031123.2, ABCA4, ENSG00000261067, TRAK2,
ENSG00000259084, OBSCN-AS1, ENSG00000275001, SURF1, S100A10, HYPK, CPLX1, ENSG00000238287, ENSG00000251604, RN7SL679P, PIDD1, SNORA17A, NSMCE2, ENSG00000240875, VTRNA1-3, CLNS1A, EML3, SNAI3-AS1, ENSG00000232912, ENSG00000253257, ENSG00000267751, DRC4, MTERF3, TAB2, ISY1,
ZWILCH, ATP6V1G2-DDX39B, AL355075.4, NAV2, ARHGEF25, HSD11B1-AS1, ITGB3BP, HEATR5A-DT, ENSG00000232118, CTTN, LRRC8C-DT, TECR, ENSG00000226905, F12, RPS3A, ANKS1B, HYAL2, ANTXR2, DPH3, ENSG00000232298, CAMTA1, PLK2, SLC31A1, CLN5, TMPO,
ADPRS, APOBEC3B, ENSG00000245904, TRAPPC13, ENSG00000244573, LINC02579, HIF1AN, TFCP2, PON2, AP2S1, HNRNPA3, UFD1, GUSB, RNU6-218P, IRF8, COG8, ENSG00000236352, ENSG00000232504, TAF1, VPS45, AP1S1, SPG21, PNOC, RN7SL45P, LINC01399,
PPP1R11, ADGRL1, LMF1, RNVU1-19, TDRD12, AL355581.1, DCP1A, B4GALT4, BCKDK, LGALS8-AS1, DNAH7, TMC6, COLGALT2, ATMIN, AZGP1P2, ENSG00000281126, SRD5A3, MVB12B, ZBED11, SRPK1, PCNP, PUM3, CFAP96, PPEF1, LOC105376314,
PLXND1, CNDP2, USP2, FNDC3B, THRA, TTLL1, NUP35, PRPH, FAM131A, SLC25A15, PTPN18, SNORD1B, ENSG00000266202, QKI, KDM2B, RPL17P2, LIME1, ENSG00000124593, UBIAD1, ITGB6, HSCB, AC002091.1, SNORD37, SLC18B1, SEC61A1,
PDIK1L, LRP4, ATXN7L2, AL365273.1, DUT, FGGY, BUB1B, APELA, ITGAL, MAP3K21, FCHO1, ENSG00000253603, PDE7B, CRYBB2P1, RALB, DDX1, ENSG00000281881, AP1B1, FBXO38, ENSG00000226968, ATP5MC2, RDH13, SHMT1, DUSP2, RNF213,
MIR4674, ENSG00000259826, ENSG00000255513, ZNF613, SIKE1, PFKFB3-AS1, SYN3, UQCC2, ZNF391, FPGS, EPCIP-AS1, ZFP36, RPL32P27, RN7SKP34, WDR4, LONP1, SEPSECS, TMEM260, ENSG00000230385, CCDC152, EIF4ENIF1, ID1, CLTCL1, ENSG00000224988, ZNF213-AS1,
CD109, ENKD1, SSRP1, ENSG00000273674, ENSG00000259763, RTTN, LINC00607, 5S_rRNA, UBQLN4, WNT1, ITGB1-DT, TADA2A, PTPN2, CATSPERD, EFNB1, RPN1, COLGALT1, BPGM, TRGV1, DHRS4L2, CALHM6, ENSG00000267581, MICOS13, GATA3-AS1, ZNF473CR,
BIN3, HSPA1A, DPH6-DT, ATP5F1E, UQCRQ, ENSG00000230138, MCRIP2, RCHY1, IPPK, ARHGAP42-AS1, PPP2CA, ODAPH, RLIM, CCT3, LINC02026, ASNSD1, BNIP3P15, NKG7, UBE4A, CLDN14, PSMD11, ADPRM, GABRA1, TARS2, COX16,
DHODH, GALNT10, SRSF7, AC083880.1, KIAA0825, C17orf58, ADAR, ENSG00000229931, KIAA0319L, ENSG00000272081, AL139384.2, MTAP, EPM2AIP1, ERICH5, ENSG00000279140, FAM117B, ENSG00000256100, MARCHF1, THOP1, ECE2, ENSG00000255144, NSMAF, ENSG00000181741, FAM117A, SBDS,
CYTH2, NMUR1, LYRM2, AUTS2, BUD13, RAB39B, RNU1-8P, AKR1B1, SLC25A37, ENSG00000234282, ENSG00000260774, GBA1, ENSG00000279901, SCAND1, ALDH1A3-AS1, ACCS, AC005523.1, FXYD5, MXD1, FABP6, NPLOC4, LINC00229, PPP2R2A, KIF3A, ANAPC10,
CD28, KCNK17, ENSG00000272086, HELQ, ENSG00000259953, ENSG00000248249, AMPH, RPS6KC1, MYO7A, EIF3B, WDR37, SLC39A11, LINC00910, CAPN8, IDS, NMI, CACNB2, ENSG00000259316, AC004069.1, ENSG00000236617, GPR132, CEACAM19, PIK3IP1, CDKL3, DYNC2LI1,
LINC01526, STK33, COG7, POLR1B, MYO1D, ENSG00000259867, MTA3, ZGPAT, CREBRF, COXFA4, ZCCHC2, TKTL2, ENSG00000279066, EDA2R, ENSG00000228823, ELOVL5, ENSG00000225779, SCYL2, NAA50P2, HLA-DMA, UCHL5, SF3B6, AL122008.1, ENSG00000264300, PDP1,
ELAVL1, TJP1, RASGEF1A, PIWIL4, RAD9A, SPTBN5, HYCC1, ZNF644, TET2, ENSG00000213172, HARS2, GATAD2A, TLR5, MYL6B-AS1, ENSG00000272556, UTP25, RBL1, LINC00494, LARP4, RGL2, SRR, SEPTIN2, NIPBL, RNVU1-15, MPRIP,
MYO9B, MIR6068, NDC1, AL390066.1, ENSG00000259066, ATXN7, SNRPB2, SLC2A4, JAGN1, SLC25A19, NSMCE1-DT, MIR194-2HG, RABGAP1L, PADI1, NDUFC1, ZNF511-PRAP1, TRAJ47, GLUL, ALDH4A1, EOLA1-DT, BLOC1S6, RPLP1P13, SAXO6, SEMA6A, FAM20B,
AC021491.1, STRA6, ENSG00000228624, GATAD2B, AL160291.1, R3HCC1, FAM133B, ENSG00000100101, FMO5, RAB18, ENSG00000233357, NR6A1, AL157392.3, MPZ, ALG9, TSLIG1, JAKMIP3, BAZ2A, PPP1R15B, LOC100505942, LOC102723324, PMS2, POLR2B, RAB7A, SYTL3,
FABP5, LOC124902923, ZSCAN12, PRSS2, ENSG00000280129, CFAP276, ENSG00000258325, ENSG00000170919, MICAL2, PPM1M, UBE2Q1, UCP2, KAT5, MIR8063, ENSG00000248821, SPATA20, LRRC57, NOTUM, RAMP2, UBALD1, AC007663.3, LEO1, ENSG00000248925, MYRF, DCAF6,
PRPF19, DOC2A, AC006116.5, IKZF2, ENSG00000167774, IGLV1-36, FAM43A, CD1C, CHP1, SRP68, IL7, SGSM3, PACSIN2, CCDC42, ZNF586, PPP1CC, HTD2, CD93, DYNLL1, ENSG00000202360, PIWIL2, KPNB1-DT, ENSG00000234233, MFN1, RHEBL1,
ZFPL1, VCAM1, ATF6-DT, RPH3AL, ZNF398, AVEN, SAC3D1, CD200, CCNE1, ARL8B, EIF1B, ST8SIA1, PTCD1, METTL15, CDCA8, ITGA1, AC048341.2, ENSG00000237876, NDE1, CILK1, SGK1, ENSG00000226535, DCTN1, TMEM259, WASHC2FP,
BRSK2, ENSG00000224758, ARVCF, RAB11FIP3, PCGF2, LINC02454, ENSG00000280890, MAP3K8, NF1, ENSG00000274396, C1DP5, CABP1, SNORD52, S100A13, FHL1P1, AC087521.3, LOXL3, RNU4-83P, GLRX3, PHACTR3, PHLPP1, TCAM1P, LMF2, UHRF2, ENSG00000276528,
CDCA2, ATP10D, LOC105372705, ENSG00000130703, RAPGEF5, LRWD1, MSC-AS1, ENSG00000228274, RGS16, CERT1, PRIMPOL, AL139099.4, Z95114.4, ATP2B1, PELI1, NOTCH1, INTS10, H3P25, HTR2B, LOC101928053, KIAA0930, PLAC9, HECTD2, PRDM16, IDI2-AS1,
ZNF425, SDCBP2-AS1, TMEM154, RAD17, ATL1, ARID5A, CD226, GEM, ENSG00000259115, LBR, ADCY7, AC099541.1, PRLR, TNFSF4, RBM12, TOR1AIP1, NXT2, PCBD2, MIA2, TMEM39A, ENSG00000232874, AL596094.1, SREBF2, SLC51A, STX1A,
ENSG00000272162, AL139241.1, MUC12, HOMER2, DZIP1L, CSNK1D, SQSTM1, DDX54, AKIRIN1, ODAD1, CSMD1, BOD1, ATPAF1, LNCOC1, ZNF460-AS1, ENSG00000233975, LRRD1, APP-DT, AP001189.5, PILRA, ZNF331, HNRNPLL, CFAP54, ENSG00000248884, EXOC3,
ARL4A, CITED2, HEY2, FBXO30, CYP27A1, TRAJ61, SIRPB1, LCLAT1, ZNF678, PDE2A-AS1, APOLD1, SEMA3A, KCTD14, CAVIN3, RSRP1, ENSG00000278952, CLCN2, CEP128, OSGIN1, SYNE1, BTG1, HOXB2, ENSG00000267140, TCTN1, RNF32-DT,
TMEM130, PGM1, MEST, SIVA1, ENSG00000280194, AC114760.2, AP001972.4, OSGEPL1-AS1, TFPT, RNF114, LRRC46, SNX30, CFL2, TMEM63A, PDCD1LG2, RIN2, IL12RB1, LOC100287840, ZNF580, SLC27A5, ABCA9, TMEM91, AL160408.3, SAP18P1, ENSG00000253618,
COX15, RN7SK, KNL1, SLC35B3, ENSG00000278400, CCDC9B, TEN1-CDK3, LHFPL3-AS1, ENSG00000253582, MRPS15, PHIP, AC015813.4, AC004817.1, ZFP14, NBAS, SMIM36, LINC01010, ENSG00000278144, ENSG00000203321, RAB11A, DLG3, CHCHD6, HSBP1L1, ZNF350, AC011468.5,
CPED1, BICDL2, F11R, CCZ1P1, AAAS, DDIT4, NDUFAF5, KIF13A, KCTD21, TLK1, ARHGDIA, MTHFSD, ENSG00000259943, HMGN2, LINC02392, AIMP2, LACTB, GH1, ENSG00000282682, KDM1A, LDHB, SYCE2, TMEM248, ENSG00000241146, EXOC4,
TOX, SOCS4, ALOXE3, AC092747.1, TSPOAP1-AS1, TRIO, OR3B1P, UBE2S, ZFP69B, H2AC14, PIK3CA, SP3, SCAT1, MFSD6, SCLT1, AC008655.1, ENSG00000267484, TMEM266, TPD52L2, HIRA, ANKRD39, FBXO6, CLDN5, LRRK1, HSD17B14,
SPOCD1, ENSG00000280331, ENSG00000245750, RNU6-351P, CXCL10, TFDP2, TRAV5, ENSG00000260057, TBL1XR1, RPL3, CPAP, CORO7, SLC1A5, MTF2, RPP40, LSM6, UBAC2, SULT1C4, SDF2, RAB30-DT, MAP6D1, ZNF791, BFSP2, AC137630.3, PTOV1,
LINC01020, ERLIN2, YKT6, REXO1, LACTB2-AS1, LOC389602, AC011445.2, ENSG00000235813, AQP7, ENSG00000215878, EAF1, CAPS2, ENSG00000278050, AL451085.1, ENSG00000283549, ENSG00000271484, SLC30A6-DT, L2HGDH, AL109811.4, AL513412.1, ARHGAP1, ENSG00000276718, AC007879.2, ISLR2, BRWD1,
SAE1, ENSG00000280211, MIR3692, AL139035.1, MYPN, ENSG00000217120, CPAMD8, AC104695.4, PARP9, PRDX2, P4HA2, ENSG00000259349, ZBTB47, OSCAR, ATP2A1, GOLGA8B, ARHGEF7, ENSG00000245526, HADHB, DDR1, ENSG00000249372, ENC1, RAB22A, PDPR, PNPLA6,
SPP1, LOC105370777, CD22, ENSG00000250264, AL136985.2, CHD8, CCL3L3, COPE, ATP5MC1, OARD1, ENSG00000256311, OCRL, KANSL1, ANKRD36B, KRTAP19-5, JAK2, INHBE, FCRL2, LOC105371279, ST6GALNAC6-1, MIDN, LRRC37B, RNFT1, DEGS1, RRM2,
ENSG00000253549, MTUS1, YIPF7, ENSG00000283208, LRRC59, LINC01144, IQSEC1, RPRM, TLK2, DNAJC3, MED20, TXNRD1, RABIF, ANG, RAPGEF1, KAT14, RPL21P55, NCEH1, ANKAR, GPR137, ARHGEF17, LCK, SLC4A1AP, MRPS35, KLF13,
NINJ2-AS1, TMBIM6, AP005329.3, RPL23AP81, SNCAIP, DGKZ, RPGR, TCP11L2, TRGVB, ZNF814, RNASEH2C, ZNF688, DUT-AS1, ENSG00000248587, DYNLRB2, SPIN1, GRK6, DHX8, ACACA, ADSS1, ATP5MC3, TNFAIP8, SLC26A11, TMPO-AS1, ENSG00000256725,
MIR27A, SLC15A4, EXO1, N4BP2, IRAK2, KCTD8, STAT6, TBCC, AC022146.2, OSGEPL1, ZDHHC9, SH3KBP1, LRCH3, BMS1P4-AGAP5, UBE3D, ENSG00000261886, ENSG00000235151, MNDA, NUS1, AL135923.1, IFIT3, PRKN, CLDND1, SAMSN1, MMS22L,
KIAA0232, IFI44, AL137060.3, FSD2, ANTKMT, NDFIP2, KIRREL3, PLCD3, WDFY4, PPIL4, MBP, SRSF4, H1-2, WDR19, SYNGR3, IKZF1, LACTB2, GNA15-DT, PLRG1, LZIC, FZD5, UBA6-DT, GALC, COG1, MIR7-3,
NDUFV2-AS1, APC2, ZNF543, GSTA4, TPRA1, AC009133.2, BRD4, LOC124904983, PSMD12, HSPA8, Z82214.1, ENSG00000256007, ENSG00000235848, AC079684.1, ERMAP, ENSG00000230155, RN7SL491P, VPS4A, PARP4, PDE8A, ATOSB, SYT14, ENSG00000237590, KRABD5, FGF11,
TRAF3IP2, YJU2B, RNF215, AC069213.1, LOC124900217, ENSG00000260803, THUMPD1, ELP6, CLBA1, EBI3, DNAJC25-GNG10, PNN, LINC00996, ENSG00000261606, PALM, MX1, FAM157D, LOC100506235, PPIB, C12orf75, C1RL, SYT17, ZBED6, ENSG00000223282, TMBIM4,
FBXL14, POLR1G, USP13, ARHGEF37, RNPC3, ENSG00000204709, CD101-AS1, HUS1, KRT18, BICD1, RPL4, ENSG00000237352, ENSG00000269145, HNRNPA2B1, ENSG00000237057, STAM, LINC01348, ZNF354A, ENSG00000280778, DTWD1, ZNF787, WDR48, UBXN6, LOC105369167, BLZF1,
CBX5, TMEM134, ENSG00000158747, BANF1, ENSG00000237797, TMEM198, MESD, BRD10, UBE2E3, RNY3P11, CARM1, MCL1, ENSG00000255568, FUBP3, TMEM120B, C1QTNF6, ZC3H4, PTGES3L, SNORD13, CMTR1, PAIP2, TRAJ37, LINC01972, ENSG00000273155, DLG3-AS1,
ENSG00000227775, RWDD3-DT, TPD52, AC022726.2, MEI1, CCR7, LOC105378209, ENSG00000229723, MSTO1, AC084082.1, ACTB, FBXO31, CDK17, PABPN1, GALNS, TRIM44, LINC01359, EIF4G1, ENSG00000217495, FAM228B, SLC16A3, RIN3, SLC25A29, PRPF40B, COX6CP7,
GHET1, ZNF248, ENSG00000275646, KCTD9, CENPH, MIR3681HG, ZDHHC2, CPT1C, FBXL20, ENSG00000273025, ARHGAP26, CCDC3, PLA2G15, VPS25, GPR108, ENSG00000259003, IL34, IL7R, NRXN3, ENSG00000268133, CWC27, CFAP97, RPL10A, TBXAS1, CKLF,
ZNF84, AC007029.1, DST, GOLT1A, ACSM3, SRRM3, ENSG00000234509, ENSG00000251675, TBC1D5, IL11RA, CCL5, NR1D1, CASTOR3P, ZNF165, MIR4645, CAPN1-AS1, ENSG00000227014, RN7SL2, RRP1, AC073964.1, MIR30E, TMCC2, SPNS1, CLPTM1L, CDK11B,
DVL2, MCRIP1, NDUFB9, TSPAN4, HYCC2, TBL3, TSLIG3C, LSM11, ENSG00000254854, LOC124904671, KLHL14, ENSG00000254699, GDPD5, NR1H3, AL359636.1, MTREX, HILPDA, ATAD2B, MAPK6, ALKBH2, SYT5, TMEM223, AC087239.1, ITCH, DUS1L,
NR1H2, CRYGS, MIER1, SH3BP2, KLF3, MARCHF3, CRLF2, SULT1E1, HEXB, SLC25A22, ENSG00000228816, SCYL2P1, TIAM1, PAXBP1, RNF31, SERGEF, XKRX, ENSG00000251317, SLC39A13, GNAI2, SNRPA1-DT, ENSG00000277427, ENSG00000225806, VPS18, LINC03011,
CUL7, AC006483.2, RASSF5, GTF2H3, UNC80, TTC1, CLDN14-AS1, IGF1, DTD1, NUTM1, AC016738.1, TM9SF2, SOCS3, CAMK1G, ANGPTL2, MED22, AC009495.3, ERI1, TOP2B, YY1, ANKRD20A3P, DIDO1, AC068831.6, GORAB-AS1, HSPA6,
DRAP1, GUSBP1, AC118553.1, ENSG00000232486, PELO, HECA, LINC03235, AP001189.4, HAUS2, STIM1, SLC46A3, PCDHGB6, FBXO22, SACK1G, TAF7, SDHAP3, ENSG00000226659, DNAH14, CBX8, IL5RA, AC022916.1, MIR4434, COMMD5, NECAP1, RNU6-797P,
LY9, RIMKLA, MLH1, EHD1, ENSG00000271784, MRPL57, KDELR3, NUDT5, FOSL2, RBPMS, EFHD1, IFRD1, AC093152.1, CCL3, M1AP, WDR11, HLA-DQA1, ENPP2, PRAG1, ENSG00000255508, MYCBPAP, RNU6-1301P, ASB6, AC113192.3, RASSF2,
SDAD1, CTNNBIP1, H3-3B, ENSG00000224321, ZNF516, UBALD2, MTX3, AP2M1, DNAJC11, ENSG00000247699, RBM25, AGO2, RN7SKP85, ALDH3A1, UBAC2-AS1, PIGV, USP7-AS1, WDR45, SLC75A1, CCT8, SLC36A1, SPACA9, GTF2A1-AS1, HEXA-AS1, FAM174B,
ENSG00000261071, LINC01531, RN7SL688P, ZNF655, KMT2D, TSR3, MRPL34, RNA5SP375, ARHGAP24, ST3GAL1, USP38, ISY1-RAB43, TNFSF14, MLF1, HLA-DRB1, DIP2B, MAP3K3, AL136038.2, UBB, SND1, IGKV1D-8, SNORA80D, SLC7A11, PIERCE1, ATP6V1H,
SNX30-DT, MIR3613, PSMD7, SEC13, MED24, ADRM1, TOM1L2, RPL7P52, ZNF326, TUBGCP4, SAMD9, ZCCHC8, SEPTIN7P2, GUCA1B, AL590867.1, SCARNA16, LOC105376060, MAPK14, WFDC21P, CDK13, KAZALD1, XXYLT1, PRRT3, ADAT3, ITGB7,
PYCR3, AC242426.3, AL021878.2, MAN1A1, MRPL27, ENSG00000281348, PRDM1, CPSF1, PDE2A, ENSG00000270136, RN7SL698P, MYNN, MED13L, TMEM208, ARL14, SRGAP3, MSANTD3, RINL, HM13, RNU6-1195P, UGP2, C1QL1, GPBP1, PHYH, LINC02099,
STIMATE, ZNF506, ENSG00000279074, DCAF1, ARID2, SNX15, ENSG00000267519, UFSP2, RPL13, SBNO1, POLR2F-AS1, PPM1L, HAUS5-DT, UBTF, MTERF4, GALNT3, SCAMP4, FARP1, DHX57, LEFTY1, AC026108.1, MRPL21, SART1, BAIAP2L1, MIR4475,
ENSG00000225511, SPART, ZNF687, ALG10, MYL5, DHFR2, MIR210HG, LINC02265, RBM27-POU4F3, ENSG00000250330, ACTR1B, MFSD11, BBS9, GLTP, AC135371.1, AC016717.2, EXOC7, ENSG00000277718, SAR1B, SCAMP1-AS1, SERP1, ME1, IL31RA, ENSG00000283299, PRRG2,
AC010266.1, ENSG00000277752, OAZ3, TPST1, FRG1CP, SLC6A20, ENSG00000271119, CDC5L, MC5R, RAI1, AC026523.1, ENSG00000253390, PROSER1, CHST12, EIF4E3, VPS36, ENSG00000229052, GLRA2, TRPC6P5, FAF1, AL158801.3, TMEM114, CDC50A, ESYT1, KLKP1,
ENSG00000229201, SGSM2, GPRC5C, PLEKHG5, AKAP2, TTLL4, ZNF266, STPG1, PAK1, TRAK1, KPTN, TBC1D2B, ANKRD31, MCAM, ZNF701, ENSG00000260249, RPL23AP21, SYAP1, MIF4GD, ARL5B, MIR23A, C11orf65, RFC3, NCR3, FHIP2A,
LBX2, CFAP69, ENSG00000237980, TMEM222, IRF2, DTD2, CRADD, H2AC13, UBN1, EVL, SMARCC1, ZC3H12A, MYO15A, KCNN4, ENSG00000258101, AC025287.2, ZNF48, ESYT2, LRRC8D, LINC01485, RN7SL592P, SLC26A6, DBF4, EI24, ENSG00000236930,
ENSG00000253535, AF111167.1, LYSMD1, GSK3A, IFT56, ADRA2A, TRA2A, AL391863.2, COG2, NDUFAF4, ALDOA, GGPS1, NAPG, CCT2, ENSG00000265008, EXOSC6, SLC66A2, GLIS3, CLIC2, ABT1, PLOD3, MOB3B, ENSG00000274915, AL163953.1, SLC16A7,
PANX2, MYO1C, IRAG1-AS1, MAGOHB, PDCD1, NUDT19, MIR1302-8, ENSG00000254363, RMND5B, ZNF675, CCDC159, MMP11, PRELID3BP5, ABCB8, POT1, BRWD3, ENSG00000274430, NEAT1, RBSN, GTF3C3, PTCH1, AC008641.1, RBM33, ADNP2, AOPEP,
ZSCAN2, XPR1, PDCL, PTPN11, ZNF823, NCSTN, TP53BP1, MIAT, ENSG00000280177, RPL36AP38, OVCA2, RUNDC1, TRIM52, CARS2, GALT, ENSG00000235786, FARSA, SPATA4, AC137834.2, ENSG00000271538, DCTPP1, FGD5, WDR38, SLC25A39, NTAQ1,
ENSG00000258653, NREP, ETS1-AS1, UPF1, NRP2, LOC102723701, BNIP3L, GLUD1, AL355076.2, ACLY, ASAP2, RECQL5, CCR1, ENSG00000279799, KMT2E, MIR4438, ENSG00000278013, ZNF160, RASL11A, PCNX3, ZNF561-AS1, TTI2, ENSG00000258892, RN7SKP9, CHMP4A,
ATM, ENSG00000251187, ENSG00000230157, ZNF566-AS1, ENSG00000254692, ENSG00000267582, TMEM161B, ALG10B, INTS7, AMBRA1, PCCA, ENSG00000283224, MAK, MIR4659B, PXYLP1, TACC3, BMS1P4, C12orf75-AS1, SMDT1, ENSG00000254275, ENSG00000258999, MAP3K11, AGAP3, ZGRF1, SAFB,
POP4, SMARCD2, GRAMD4, GPN3, SGMS1, ROBO3, DSCR9, EPB41L2, ALMS1, AGO1, CBLL1, DOCK10, UBE2J2, CCR5AS, SLC14A2, TTC3, ENSG00000267022, TRPC4AP, LINC02093, EZR, TCEANC, SCN3B, VPS51, GPR35, UBR2,
LOC100421465, KCNJ2, SLFN5, ENSG00000229947, LYPLAL1-DT, ENSG00000252804, ATP6V1G2, DPYSL3, PDGFRA, POPDC2, AKAP17A, COL4A1, POLR2K, TCP11, EME1, FBXO8, PPFIBP1, ZNF564, FOXA3, FASN, ATIC, CORO1A, ADD2, RAB3A, PCYOX1L,
UGT2A3, ENSG00000262492, HEATR5A, LINC00334, NABP2, OTOGL, TM2D3, SPECC1-DT, MACC1, FAM162A, CCDC122, NCKAP1, MTIF2, CEPT1, NDC80, ENSG00000263917, NAT10, LOC102723690, ODF2L, LPP, ABCB9, SMAD5, PPA2, TRPM1, MCUB,
HACL2, MRPS30-DT, SGO2, GLA, LYPLA1, PCSK6, AC010105.1, RBM27, ENSG00000275103, CSF2RB, SNTB2, PYROXD1, S100A4, ITLN2, MIR4435-2HG, CD36, NAB1, LOC100996437, TRAJ39, AP003031.1, LRRC47, NDUFS7, ACTRT3, EPHB1, WIPF1,
HROB, RNVU1-22, MRPS10, SOCS7, AC090559.2, WBP1, TDRD7, ZDHHC14, ZNF562, NT5C, SPOCK1, MRPL13, CAPRIN2, DLEU2, TOR2A, ENSG00000232104, ENSG00000227036, SETD1A, GTSE1-DT, TAF1B, PLSCR2, AL078612.1, AKR1B15, LINC01366, DVL1,
EFCAB6, EEA1, TJP2, KRTAP12-5P, ENSG00000279742, TTC7B, SLC5A3, ENSG00000235058, ZNF408, TCF3, BLMH, CLTC, ENSG00000184617, SSBP1, PWWP2A, AC008686.1, C12orf57, NRAV, CABIN1, OGA, NUDCD2, DNAJB13, MAP7-AS1, AC025766.1, CTNNA1,
LIPC, CPNE7, AC004053.1, UST, C6orf120, TOE1, RNA5SP243, RNU2-63P, NOP58, CCDC175, AASDH, RNVU1-27, LOC124900372, MCAT, NUDCD1, SDSL, SPICE1, RUSF1-DT, RARS1, SBF2-AS1, USP6NL, ITPR1, VDAC2, NIF3L1, ATP6V0A2,
SLC44A1, SH2B3, RMC1, LAP3, BCCIP, ZC3H7A, DBIL5P, HOXC4, AHI1, ENSG00000272192, FCF1, COL6A4P1, FAM157A, AL355306.2, AC010271.2, DNAJC28, LRRC37A5P, ZNF69, AC079949.1, RPL39L, ENSG00000230955, ANKMY2, LINC02762, GHITM, CEP350,
ETV3, SDK1, ZBED8L, CLPP, PPARD, LRPPRC, YTHDF1, APOBEC3D, DNAJC24, TRAPPC2B, GNA12, NOLC1, PRUNE1, KBTBD4, RNU7-60P, ENSG00000253720, ENSG00000279407, RAD1, CCDC163, SEMA3E, POLK, PKD2L2, ENSG00000215110, XPO5, LRRC20,
HSPE1, TUBA1A, UAP1, LOC124903372, SNRNP200, SAT1-DT, SLC49A4, ARHGAP25, AP000769.2, ENSG00000260729, ERAL1, MIR3912, FLI1, RN7SL521P, TRAJ11, ENSG00000173366, FUZ, CKS2, ZBED5, UBQLN1, LINC02984, RNU6-638P, SLC1A4, BCL2, SLC39A9,
PLAUR, LOC105370792, ERH, TMEM128, AC117386.2, SAMD10, ARL13B, CCL25, PACS1, TMEM79, AC090340.1, PEX11G, TOPBP1, PTPN3, CETN3, BAZ1A-AS1, AL137802.2, TXNDC9, BTNL8, PSORS1C1, ENSG00000267120, MAML2, SAAL1, ENSG00000249049, PAIP1,
CYB5R4, RHBDF2, FAN1, ENSG00000258446, ITPKA, VGLL2, ALG1L9P, KYAT1, CIAPIN1, AC016717.1, NARS1, IGFL4, RBMX, ENSG00000233396, CHSY1, ANKMY1, LINC00933, INSR, MICOS10, FKBP7, SLC38A1, ENSG00000280385, SDAD1P1, PPP2R5C, MUC13,
AMZ2, GZMA, PPP5D1P, GTF2IRD1, SLC25A12, HLF, GTF2IP12, UBL7, MIR4500HG, LIPT1, DMAC2L, ZNF609, GH2, TNFRSF10C, VNN2, ENSG00000272146, TRIB1, TP53TG5, CLUH, CYP2S1, VRK2, TRAC, RTL9, MOGS, INPP5B,
WFDC13, RNU5A-8P, FSIP2, FBXO17, MYH9, CYP1B1, ZBTB32, PRIM2, LGI1, PRR3, CEP44, ENSG00000280671, ENSG00000231310, ZNF321P, ZBED3-AS1, PRRC2B, AL359878.1, RBBP5, RRN3P1, AC087623.3, PPP1R2, INTS2, RN7SL337P, VDR, ENSG00000228432
